Organism: Homo sapiens
Source: GenCC gene-disease validity submissions

Genes (1):
- ADAM22 (ADAM metallopeptidase domain 22): moderate (autosomal recessive, Ambry Genetics); limited (unknown, Labcorp Genetics (formerly Invitae)) PMID:15876356 PMID:27066583; strong (autosomal recessive, G2P) PMID:35373813; strong (autosomal recessive, PanelApp Australia) PMID:27066583 PMID:30237576

Disease: developmental and epileptic encephalopathy, 61
Identifier: MONDO:0033370
